embryonic body morphogenesis
Homo sapiens, Harmonizome dataset GO Biological Process Annotations 2015

The process in which the anatomical structures of the embryonic soma are generated and organized. (Gene Ontology, GO_0010172)

Link: http://amigo.geneontology.org/amigo/term/GO:0010172
Set type: biological process

Genes (10):
- ZNF281 (zinc finger protein 281)
- FUZ (fuzzy planar cell polarity protein)
- MAB21L2 (mab-21 like 2)
- IFT122 (intraflagellar transport 122)
- GATAD2A (GATA zinc finger domain containing 2A)
- TFAP2A (transcription factor AP-2 alpha)
- CDON (cell adhesion associated, oncogene regulated)
- NCKAP1 (NCK associated protein 1)
- OFD1 (OFD1 centriole and centriolar satellite protein)
- GREM2 (gremlin 2, DAN family BMP antagonist)
